Disease: ovarian sex-cord stromal tumor
Species: Homo sapiens
Database: Rat Genome Database disease ontology annotations
Description: A sex cord-gonadal stromal tumor that arises from the ovary and is composed of granulosa cells, Sertoli cells, Leydig cells, theca cells, and fibroblasts.
Identifier: DOID:0080369
Parent terms: is a sex cord-gonadal stromal tumor
Evidence codes: IAGP association of genotype and phenotype

Genes annotated directly (2):
- TERT (telomerase reverse transcriptase): IAGP from ClinVar PMID:23348503
- STK11 (serine/threonine kinase 11): IAGP from ClinVar PMID:15188174
